phosphatidylinositol transfer activity
Dictyostelium discoideum, Gene Ontology annotations

Removes phosphatidylinositol from a membrane or a monolayer lipid particle, transports it through the aqueous phase while protected in a hydrophobic pocket, and brings it to an acceptor membrane or lipid particle.

Identifier: GO:0008526
Synonyms: phosphatidylinositol carrier activity
Parent terms: is a lipid transfer activity
Aspect: molecular function
Evidence codes: IBA biological aspect of ancestor; IDA direct assay; IEA electronic annotation; IMP mutant phenotype

Genes annotated directly (8):
- pitD (phosphatidylinositol transfer protein): enables, IEA; IBA
- rsc5 (cellular retinaldehyde-binding/triple function domain-containing protein): enables, IDA PMID:10769190; IBA
- DDB_G0275959 (cellular retinaldehyde-binding/triple function domain-containing protein): enables, IBA
- pitC (phosphatidylinositol transfer protein): enables, IEA; IBA
- pitA (hypothetical protein): enables, IDA PMID:10769190; IEA; IBA
- pitB (hypothetical protein): enables, IDA PMID:10769190; IEA; IBA
- osbH (oxysterol binding family protein, member 8): enables, IMP PMID:37676004
- DDB_G0293606 (cellular retinaldehyde binding/alpha-tocopherol transport family protein): enables, IBA
